Organism: Homo sapiens
Source: ChEA3 tissue library, osteoblast
Content: genes co-expressed with the factor in samples of this tissue

Co-expressed genes (300):
PATZ1, PIANP, INPP5J, EFNA1, RP11-544M22.13, CYP2S1, NIPSNAP1, CKMT1A, MYRF, FAM53C, IL20, JMJD7, GCK, TP53, GART, USP11, LARGE2, HPCAL4, SCN4B, TMCC3, EFTUD2, GOT2, IP6K1, FOXA3, GEMIN4,
NUP93, SH3BP1, CMTR1, JUP, KLHL23, KCNAB3, ILRUN, TUBB4A, EMID1, HES7, PPP2R5D, POLDIP3, NELFCD, OAS3, NCAPD2, GTF3C5, XRCC6, PCIF1, TRAP1, INTS9, GTPBP1, PRKCQ, SINHCAF, HDGF, NLRP3,
GFRA3, PRPF19, MX1, MACROH2A1, QARS, TNFRSF8, TNIP1, ABI3, HID1, NMT1, DENND1C, IMPDH2, FMNL1, EEF1A1, OR7E11P, RPA1, PIK3CD, SMARCB1, ARAP2, RFX5, CADM4, PRMT5, DDX56, RPL4, MRPL49,
NUP210, MERTK, YWHAE, PIM2, PRPF6, ELAC2, GABRD, DDX23, CPVL, CSTF1, DRD2, UBB, PSMD3, INPP5D, PTMA, USP39, ARSL, SLC38A3, EEF1G, AC243790.1, NFE2L3, GRHL3, CLPSL2, MACROH2A2, SF3B3,
HDAC1, MCM2, DDX28, RPS6KA1, EDC3, CCL8, ZNF853, F11R, CAND2, HPCA, ART5, PDCD2L, KANSL2, NPRL2, PLS1, NUP85, SF3A1, IL2RB, TUBA1B, PKM, XAB2, ZNF48, PKN3, NRGN, CREB3L4,
SLFN13, ULK4P3, ERAL1, EIF4A1, FAM169A, HASPIN, TUFM, SOX15, RASSF10, SHKBP1, CPNE1, VPS33A, UCP2, SLC37A4, TRIM28, MED24, PCBP2, PMEL, EFNB3, CCL4, DEFA9P, GAPDH, UNG, XXBAC-BPG181B23.6, ERCC3,
MRPS2, UGT3A2, HERC5, AEN, TMEM215, RPS17P11, TTI1, TBC1D22B, RACK1, WBP11, ZC4H2, UCP1, ANAPC7, CNP, RASGEF1C, ILF2, XRCC5, ACOD1, NKX2-6, SF3A2, APBB1, ADAM8, RSAD2, CSAG2, HNRNPC,
AIF1L, BAG6, FANCG, MRPS27, EBI3, USP18, GYG2, EIF4A1P10, HDAC3, ZCCHC12, ZYG11A, IFNLR1, IPO9, CKMT1B, OAS2, CAPSL, CASR, RP11-5P18.10, DMBT1, OAS1, PFAS, LPAR3, EIF4A3, NOD2, PML,
DEFA8P, RBBP4, DCTN2, MICB, RNF40, MOV10, RPL7A, SDHA, KCTD14, RBPMS2, C1QL4, MCM7, CCT3, ETNK2, NRTN, FCMR, CLDN5, STOX1, U2AF2, NDUFV1, MYO5C, MCRS1, NRM, DHX30, APEX2,
RUVBL2, BRME1, PRPF8, PPIF, PSME1, MTCH1, DAXX, DPF2, NCAPH, RAB34, SLC19A1, MAP4K2, RUVBL1, TBL3, HSD17B8, RBM4, PRMT1, FSD1, SF3A3, KPNA2, NPFFR2, UNC45A, UBQLN4, MRPL38, TRIM21,
ETV4, FKBP4, MCM3, UQCRC1, RPUSD2, COG4, ITPRIPL1, HCK, DNM2, ISOC1, CIAPIN1, MCIDAS, PPP1CA, TRAF7, PTOV1, CGN, TUBB4B, FOXE1, MYBL2, H1-10, AAMP, L3MBTL2, CDC23, EIF3D, VANGL2,
SF1, LIG1, EXOSC2, CSTF2T, NXPH2, ZNF687, CCT7, GPS1, SLC10A4, GOLT1A, FLOT2, ZDHHC22, IL1A, CACNG6, CCT4, ST8SIA6, COASY, RBMX, GPR162, SIRPG, RANGAP1, EIF4A1P2, KLHDC3, CHRM4, ZMYM3

Transcription factor: SALL2 (spalt like transcription factor 2)
